ZCCHC14 (Homo sapiens): relations recorded in curated interaction databases

ZCCHC14 interacts with BAG3 (BioGRID) [PMID 23824909]; CYSRT1 (IntAct/BioGRID) [PMID 32296183]; EGLN3 (BioGRID) [PMID 26972000]; ELAVL1 (BioGRID) [PMID 19322201]; ENPEP (BioGRID) [PMID 33961781]; FHL3 (IntAct/BioGRID) [PMID 32296183]; GUSBP5 (BioGRID) [PMID 33961781]; HIF1AN (IntAct/BioGRID) [PMID 26972000]; MEX3B (BioGRID) [PMID 29395067]; MYO15B (BioGRID) [PMID 32296183]; MYOG (IntAct/BioGRID) [PMID 32296183]; NFIC (BioGRID/HPRD) [PMID 16189514]; PLEKHG4 (IntAct/BioGRID) [PMID 32296183]; PRR20A (BioGRID) [PMID 32296183]; PRR20B (BioGRID) [PMID 32296183]; PRR20C (BioGRID) [PMID 32296183]; PRR20D (IntAct/BioGRID) [PMID 32296183]; PRR20E (BioGRID) [PMID 32296183]; RMND5A (BioGRID) [PMID 26186194, 33961781]; SMAD3 (BioGRID) [PMID 21988832]; SQSTM1 (BioGRID) [PMID 34079125]; SYNE3 (BioGRID) [PMID 34079125]; TENT4B (BioGRID) [PMID 31801065]; TET2 (BioGRID) [PMID 30404004]; TNIP2 (BioGRID) [PMID 27609421].
ZCCHC14 interacts with TNS2 (IntAct/BioGRID) [PMID 32296183]; TOP3B (BioGRID) [PMID 35748872]; UBAP2L (BioGRID) [PMID 29395067]; USP54 (IntAct/BioGRID) [PMID 32296183]; VIRMA (BioGRID) [PMID 29507755]; YTHDF3 (BioGRID) [PMID 29395067]; YWHAH (IntAct/BioGRID) [PMID 36931259].